PMC6961572-supp Gr.252601.119 Supplemental Table S2.xlsx-2 GW PERs summary-Unnamed 1 MASTL
Homo sapiens, Enrichr library Rummagene kinases

Study: PMC6961572
Set type: gene sets mined from supplementary tables of open-access papers
Resource: https://rummagene.com/

Genes (224):
ACTN2, ACVR1, AFF4, AIRE, ALDH1A2, ANKRD11, APP, ATAD3A, ATAD3B, ATAD3C, ATN1, ATOH7, ATP7A, ATRX, AUTS2, BCL11A, BPNT2, BRAF, C4A, C4B, C4B_2, CACNA1E, CCND2, CDC73, CDHR1,
CDKL5, CEP120, CHD3, CHN1, CHRNB1, CLPP, CNNM4, COCH, COL10A1, COL6A3, COPA, CREBBP, CSF1R, CTNNB1, CUL3, DCTN1, DHX30, DMD, DNAJB6, DNAJC21, DSE, DSPP, EGR2, EIF2AK3, EPAS1,
ERF, EXT1, FGA, FGFR3, FLI1, FLNA, FLNB, FLNC, FLT3, FLT4, FOXC1, FOXC2, FOXF1, FOXL2, FTO, GABRB2, GAN, GATA3, GATA6, GFAP, GFER, GLDN, GLRA1, GLUD1, GLUD2,
GNAI3, GRIA4, GRIN2A, HCN4, HECW2, HNRNPA1, HNRNPA1L2, HNRNPA1L3, HOXA13, HOXB13, HYCC1, IFNGR1, IGSF10, INF2, ITGB3, ITPR1, KAT6A, KCNB1, KCNQ3, KIF1A, KIF22, KIF2A, KIF5A, KITLG, KLF1,
KMT2A, KRT1, KRT10, KRT12, KRT13, KRT14, KRT16, KRT17, KRT2, KRT5, KRT6A, KRT6B, KRT6C, KRT86, KRT9, LMX1B, LZTR1, MAFB, MAP2K2, MCOLN1, MED13, MED13L, MEF2C, MEIS2, MET,
MFSD2A, MMAB, MMP13, MNX1, NEUROD2, NFE2L2, NFKB2, NFKBIA, NIPBL, NKX2-5, NLRP3, NOD2, NTRK2, OFD1, OSMR, PACS2, PAX3, PAX6, PAX8, PAX9, PDE3A, PDE4D, PDGFRA, PDYN, PGAP3,
PHKA2, PPP2R1A, PPP2R5D, PRPF3, PRPF8, PRSS1, PRSS2, PRSS3, PRSS3P2, PTDSS1, RAC3, RAF1, RASA1, RAX, RBM20, RBPJ, RERE, RHBDF2, RHOBTB2, RNF13, RNF6, RP1L1, RPGRIP1, RUNX1, RUNX2,
RYR1, SASH1, SATB2, SCNN1B, SDHAF1, SETBP1, SH2B3, SH3TC2, SKI, SLC4A1, SLFN14, SMARCA2, SMARCC2, SMCHD1, SNRNP200, SNRPA, SOX10, SOX9, SPAST, SPECC1L, SPINT2, SPTA1, SPTLC2, SYT1, SYT2,
TBL1X, TBL1Y, TBXAS1, TCOF1, TEK, TGFB1, TGFBI, TGM2, THRB, TINF2, TNFRSF11A, TNNI2, TP63, TRIO, TRPS1, TRRAP, UBIAD1, UBR1, VAMP2, WNK4, YWHAG, ZBTB20, ZMIZ1, ZSWIM6
